# Generalized Myotonia Of Thomsen

Organism: Homo sapiens
Source: Harmonizome dataset DisGeNET Gene-Disease Associations
Set type: disease
Association: gene-disease associations curated from genetic association studies
Measurement: genetic association by data aggregation from genome-wide association and other genetic association studies

Genes (12):
- SCN4A (sodium voltage-gated channel alpha subunit 4)
- NQO1 (NAD(P)H quinone dehydrogenase 1)
- PRRT2 (proline rich transmembrane protein 2)
- CFTR (CF transmembrane conductance regulator)
- TRB (T cell receptor beta locus)
- SLC2A1 (solute carrier family 2 member 1)
- MSTN (myostatin)
- CLC (Charcot-Leyden crystal galectin)
- CLCN1 (chloride voltage-gated channel 1)
- DMPK (DM1 protein kinase)
- CIC (capicua transcriptional repressor)
- NFE2L2 (NFE2 like bZIP transcription factor 2)

Link: https://www.disgenet.org/browser/0/1/0/C2936781
